Gene list: PMC8519939-41525 2021 248 MOESM5 ESM.xlsx-STK33 UP-Ensemble Gene ID STK33
Species: Homo sapiens
Database: Enrichr library Rummagene kinases
Study: PMC8519939
Set type: gene sets mined from supplementary tables of open-access papers
Resource: https://rummagene.com/

Genes (271):
C5AR1, EGR3, CDC37L1, POC1B-GALNT4, GPR137B, UPP1, TYROBP, RAB12, IRF9, BCL3, FOS, DPY19L4, P2RY14, ZFP36L1, BBS12, SIPA1L2, STX12, FGL2, ARL5B, KLF6, CACUL1, RNF19B, GDF15, VWA5A, NUAK1,
ICAM1, TREM1, GPR135, ZBTB18, LPAR6, APPL2, WBP2, GPR34, PPP1R15A, PLCXD2, CYTH2, THAP1, LY96, BTG2, ARID5B, GALNT4, GAN, CDKN1B, LCOR, AUH, KITLG, ZFP36, SAMD9L, KMO, ATXN1,
ITGB8, FAM177A1, FOXQ1, TFEC, EGR2, NAMPT, H2AC4, ABCA1, CPEB4, CDKN1A, OLR1, GPR137C, HNMT, ANKRD12, WDR20, MNDA, TNFSF15, ADAM28, AQP9, EGR1, PYHIN1, FAM20C, DUSP1, ASPH, NCF2,
SCG2, SLC12A6, DNAAF9, SEPTIN10, NCEH1, TMEM255A, PPP1R17, PLAU, COL6A3, GNPDA2, ZCCHC14, RGS2, BTN2A1, NRP1, ABHD2, H2AC8, GBP1, STX6, TFPI2, VSIR, TTLL7, STC1, CMTM3, USP53, CD9,
FCHO2, CCL4, PPP3R1, AFF4, MTMR9, IL6ST, ADAMDEC1, BTN2A2, TMEM71, SETBP1, KLHL28, DYNC2LI1, BCL6, CRK, MTSS1, JUN, PID1, DNAAF4, TRIM23, LFNG, RNF149, CYBRD1, BMF, RIT1, RASGRP3,
FABP4, CFL2, ACSM3, KYNU, PHLDA1, PELI1, HECW2, CXCL1, OSTM1, HINT3, GNG11, BTG3, PTPRO, RNF19A, MORN2, PPCS, DAPK1, RIN2, ANXA1, ATG14, MILR1, GPR65, OTUD1, MSS51, CCN3,
LMBRD2, GPATCH2, ZMYND11, VSIG4, MIDN, TDO2, SOS1, NECAP1, EMP1, TGIF1, LIMK1, SNX16, CXCL2, ANKRD40, MATCAP2, HBEGF, JUNB, RHOB, ZEB2, ADORA3, SYNJ1, TLR1, SULF2, SAMD8, DOCK4,
GBP3, CD36, AKTIP, NBEAL1, SGK1, RTN1, TFPI, CSRNP1, SPRED1, PKIB, TLR6, MPEG1, AMN1, GJA1, NME7, TWF1, SANBR, CREB5, ARRDC3, RHOC, RELCH, WDR19, ACVR1, BCL2A1, SLC7A11,
NLRC4, FNBP1L, CXCL3, ZBTB6, CCL4L1, TRIP11, GPRIN3, GASK1B, HAVCR2, ADM, TRIB1, CPEB2, MAP4K3, RNF141, IL1B, STAM2, CCDC71L, RGS1, MAFF, SLC38A6, LRRC25, GBP2, CD101, GLCE, CLDN1,
PPBP, DUSP8, GLIPR1, ASB2, GFPT1, CMTM1, FCAMR, MMP1, CLVS1, MYOZ2, UBE2W, SMIM14, RNF121, TP53INP1, WNT5A, UNKL, MANBAL, TNF, IL10RA, CC2D1B, CCL4L2, DNAJC15, THBD, SOCS6, KCNJ2,
PANX1, COQ10B, NKIRAS1, NFXL1, BTBD7, HBP1, DAAM1, REC114, HMOX1, CREBRF, RND3, SQSTM1, BTN2A3P, MAFB, DUSP5, CNIH3, UNK, KBTBD8, MFAP3, IL1A, FNDC3A
